# YY1

Organism: Homo sapiens
Source: miEAA, miRTarBase mature

microRNAs (159):
hsa-let-7c-3p, hsa-miR-1208, hsa-miR-1238-5p, hsa-miR-1247-3p, hsa-miR-1273h-5p, hsa-miR-1279, hsa-miR-1281, hsa-miR-129-5p, hsa-miR-1299, hsa-miR-1304-3p, hsa-miR-130a-3p, hsa-miR-130b-3p, hsa-miR-1323, hsa-miR-138-1-3p, hsa-miR-139-3p, hsa-miR-142-5p, hsa-miR-1468-3p, hsa-miR-149-3p, hsa-miR-183-5p, hsa-miR-186-5p, hsa-miR-1909-5p, hsa-miR-193a-3p, hsa-miR-193b-3p, hsa-miR-1976, hsa-miR-19a-3p,
hsa-miR-19b-3p, hsa-miR-204-3p, hsa-miR-205-5p, hsa-miR-2115-5p, hsa-miR-219a-1-3p, hsa-miR-219a-2-3p, hsa-miR-221-3p, hsa-miR-2276-3p, hsa-miR-2467-5p, hsa-miR-27b-5p, hsa-miR-301a-3p, hsa-miR-301b-3p, hsa-miR-30b-3p, hsa-miR-30c-1-3p, hsa-miR-30c-2-3p, hsa-miR-31-5p, hsa-miR-3122, hsa-miR-3133, hsa-miR-3155a, hsa-miR-3155b, hsa-miR-3177-5p, hsa-miR-3192-5p, hsa-miR-331-3p, hsa-miR-338-5p, hsa-miR-340-5p,
hsa-miR-34a-5p, hsa-miR-34b-3p, hsa-miR-34c-5p, hsa-miR-3613-3p, hsa-miR-3613-5p, hsa-miR-3666, hsa-miR-3679-3p, hsa-miR-3689a-3p, hsa-miR-3689b-3p, hsa-miR-3689c, hsa-miR-374b-3p, hsa-miR-378a-3p, hsa-miR-378b, hsa-miR-378c, hsa-miR-378d, hsa-miR-378e, hsa-miR-378f, hsa-miR-378h, hsa-miR-378i, hsa-miR-3913-5p, hsa-miR-3941, hsa-miR-3976, hsa-miR-422a, hsa-miR-4279, hsa-miR-4294,
hsa-miR-4295, hsa-miR-431-5p, hsa-miR-4314, hsa-miR-4485-5p, hsa-miR-4496, hsa-miR-450a-1-3p, hsa-miR-4522, hsa-miR-454-3p, hsa-miR-455-3p, hsa-miR-4638-3p, hsa-miR-4643, hsa-miR-4646-5p, hsa-miR-4658, hsa-miR-466, hsa-miR-4672, hsa-miR-4722-3p, hsa-miR-4728-5p, hsa-miR-4729, hsa-miR-4758-5p, hsa-miR-4778-5p, hsa-miR-4782-5p, hsa-miR-4789-3p, hsa-miR-4795-3p, hsa-miR-484, hsa-miR-491-3p,
hsa-miR-5007-3p, hsa-miR-511-5p, hsa-miR-516b-5p, hsa-miR-543, hsa-miR-548aj-5p, hsa-miR-548aw, hsa-miR-548az-5p, hsa-miR-548f-5p, hsa-miR-548g-5p, hsa-miR-548o-3p, hsa-miR-548t-5p, hsa-miR-548x-5p, hsa-miR-5582-3p, hsa-miR-5588-3p, hsa-miR-5590-3p, hsa-miR-568, hsa-miR-5682, hsa-miR-5689, hsa-miR-5696, hsa-miR-5706, hsa-miR-571, hsa-miR-585-5p, hsa-miR-586, hsa-miR-615-3p, hsa-miR-619-5p,
hsa-miR-630, hsa-miR-6504-3p, hsa-miR-6506-5p, hsa-miR-6507-5p, hsa-miR-651-3p, hsa-miR-6513-5p, hsa-miR-6516-5p, hsa-miR-6727-3p, hsa-miR-6731-5p, hsa-miR-6747-3p, hsa-miR-6760-3p, hsa-miR-6778-3p, hsa-miR-6779-5p, hsa-miR-6780a-5p, hsa-miR-6785-5p, hsa-miR-6788-5p, hsa-miR-6790-5p, hsa-miR-6793-3p, hsa-miR-6799-5p, hsa-miR-6830-3p, hsa-miR-6840-5p, hsa-miR-6870-3p, hsa-miR-6878-5p, hsa-miR-6883-5p, hsa-miR-6890-3p,
hsa-miR-7-5p, hsa-miR-7106-5p, hsa-miR-769-3p, hsa-miR-8066, hsa-miR-8085, hsa-miR-887-5p, hsa-miR-892b, hsa-miR-924, hsa-miR-93-5p
